Organism: Homo sapiens
Source: Harmonizome dataset DEPOD Substrates of Phosphatases
Set type: phosphatase
Association: substrate-phosphatase associations from curation of literature and protein informatics databases
Measurement: association by data aggregation

Genes (1):
- CTNNB1 (catenin beta 1)

Set: PTPN14
protein tyrosine phosphatase, non-receptor type 14. The protein encoded by this gene is a member of the protein tyrosine phosphatase (PTP) family. PTPs are known to be signaling molecules that regulate a variety of cellular processes including cell growth, differentiation, mitotic cycle, and oncogenic transformation. This PTP contains an N-terminal noncatalytic domain similar to that of band 4.1 superfamily cytoskeleton-associated proteins, which suggested the membrane or cytoskeleton localization of this protein. It appears to regulate lymphatic development in mammals, and a loss of function mutation has been found in a kindred with a lymphedema-choanal atresia. [provided by RefSeq, Sep 2010] (NCBI Entrez Gene Database, 5784)
Link: http://www.koehn.embl.de/depod/showp.php?gene=PTPN14
